Disease: nephrotic syndrome, type 6
Species: Homo sapiens
Database: GenCC gene-disease validity submissions
Identifier: MONDO:0013619

Genes (1):
- PTPRO (protein tyrosine phosphatase receptor type O): limited (autosomal recessive, Ambry Genetics); strong (autosomal recessive, Labcorp Genetics (formerly Invitae)) PMID:280832 PMID:282646; strong (autosomal recessive, PanelApp Australia) PMID:21722858 PMID:30065916
